# abnormal lipid oxidation

Organism: Mus musculus
Source: Mouse Genome Informatics, Mammalian Phenotype annotations of single-gene genotypes

anomaly in the process of removal of one or more electrons from a lipid, with or without the concomitant removal of a proton or protons, by reaction with an electron-accepting substance, by addition of oxygen or by removal of hydrogen

Genes whose perturbation gives this phenotype (9):
- Nr1i3 (nuclear receptor subfamily 1, group I, member 3): Nr1i3<tm1Dgen>/Nr1i3<tm1Dgen> PMID:18941143
- Rps9 (ribosomal protein S9): Rps9<tm1.1Geno>/Rps9<tm1.1Geno> PMID:35235349
- Gfer (growth factor, augmenter of liver regeneration): Gfer<tm1(KOMP)Mbp>/Gfer<+> PMID:25977511
- Gyg1 (glycogenin 1): Gyg1<tm1a(KOMP)Wtsi>/Gyg1<tm1a(KOMP)Wtsi> PMID:28683291
- Tmem68 (transmembrane protein 68): Tmem68<tm1a(EUCOMM)Wtsi>/Tmem68<tm1a(EUCOMM)Wtsi> PMID:37648867
- Tbc1d1 (TBC1 domain family, member 1): Tbc1d1<Gt(E140H06)Wrst>/Tbc1d1<Gt(E140H06)Wrst> PMID:23892475
- Iigp1c (interferon inducible GTPase 1C): Iigp1c<em1Btlr>/Iigp1c<em1Btlr> PMID:35842425
- Hacd2 (3-hydroxyacyl-CoA dehydratase 2): Hacd2<tm1b(EUCOMM)Hmgu>/Hacd2<tm1b(EUCOMM)Hmgu> PMID:36693621
- Cyp2b10 (cytochrome P450, family 2, subfamily b, polypeptide 10): Cyp2b10<tm1a(KOMP)Wtsi>/Cyp2b10<tm1a(KOMP)Wtsi> PMID:36224745

Further genes annotated to more specific terms (41):
Eprs1, Rgs16, Mtln, Hadh, C2cd5, Fmo5, Tmlhe, Prdx3, Ceacam2, Adck2, Fndc5, Sik2, Pank1, Ppara, Nadk2, Acot11, Acads, Cyp4f18, C5ar2, Mlxip, Plaat3, Alkbh7, Pon3, Mir22, Arv1,
Aldh1l2, Acacb, Akt1, Hsd17b13, Elovl6, Cers6, Etfbkmt, Oma1, Plin3, Gt(ROSA)26Sor, Abhd6, Slc52a3, Lclat1, Adipoq, Mfsd2a, Plin5

Identifier: MP:0010951
Parent terms: is a abnormal cell physiology; is a abnormal lipid metabolism
Child terms with annotated genes: abnormal fatty acid oxidation (42)
